# HNF1B (mouse)

Organism: Mus musculus
Source: Enrichr library TRANSFAC and JASPAR PWMs
Set type: genes with a predicted binding motif of a transcription factor near the promoter
Resource: http://jaspar.genereg.net/html/DOWNLOAD/

Genes (44):
4930526I15Rik Aldh3a1 Asic5 Atp6v0a2 C1ra Ccl28 Cd160 Cd209d Cimip3 Colec10 Ctsf Gstt4 Guca1a Hivep1 Mettl17 Mir599 Naip5 Ndufb8 Or4c122 Or5al6 Or6c3 Or8g32 Or8j3c Osgin2 Pcdhgc3
Plpbp Pramel6 Prss35 Rec114 Ripk2 Rn4.5s Scpppq1 Sgsm1 Gda Snord116 Snord116l1 Snord116l2 Mucl2 Tcp1 Tmem213 Tut7 Vamp7 Vezt Yju2
